SIM2 (SIM bHLH transcription factor 2)
Homo sapiens, ChEA3 tissue library, lung

Content: genes co-expressed with the factor in samples of this tissue

Co-expressed genes (300):
SHISA6, FUT9, SLC38A11, LGR5, TRIM71, CCKAR, RP11-1396O13.2, RP11-162G10.1, TRIM24, OR7E7P, TOX3, ARSDP1, RP11-382N13.4, NUDT4, NDFIP1P1, DCDC2, SLC2A3P1, AC073150.6, RP11-468N14.11, GKN1, MTRNR2L3, RP11-1035H13.3, TET1, RFX7, PLA2G2A,
RP11-452N17.1, RP5-903E17.2, RP11-1396O13.1, PHYHIPL, GPT2, ZMYM3, FKBP1AP2, RP11-641D5.1, NUTM2HP, LINGO1, TMEM238L, AC007394.3, QSER1, OR2A3P, TFF1, TMEM38A, NR2F2, SOCS5P2, C9orf152, PIGZ, OCLM, A4GNT, MTRNR2L10, RPL31, CACHD1,
HUNK, PIK3C2G, H1-1, NANOGP4, LEMD1, ACSS3, PLEKHH1, LGI2, FBXO16, MCM8, ZNF791, NELFA, SALL2, SMIM31, CTD-2339M3.1, PRSS2, FOXP4, RP11-648L3.1, GHRL, SETD5, ONECUT3, RPL31P12, AC005094.2, RP11-90H3.1, PPATP1,
RP11-341N2.5, PRKCG, SUMO2P16, DNAJA1P4, SLC25A39P1, NUDT17, MUC6, AC073610.5, CTRC, ELMOD1, EPHA6, PRSS1, SCAF4, AF111168.1, FBXO25, MTND5P33, IL17RD, ZNF90, CTD-2651B20.5, AC021876.4, RP1-37E16.12, GCNT1, RPL34P31, ZKSCAN7P1, ZBTB39,
SOX9, ITSN1, RP11-157L3.11, AGKP1, FAM229A, PPM1H, RPL3P4, RPL10P5, CTB-63M22.1, BTF3L4P1, PRSS3P2, RAB25, AGTR1, NCOA6, RPL12P48, SOX6, PRDM7, TACR3, PNMA8A, LARGE1, ZNF124, RP11-328J14.2, TFAP4, TYRO3, NPC1L1,
DLGAP1, MTND5P30, TRHDE, KIAA1958, OR7E1P, SALL4, ATXN2, ZSCAN22, FNBP1P1, AC026248.1, BBIP1, SYCE1L, ADAMTS6, FGF20, RPL37A, ARID4A, DBR1, TRPM1, MEX3A, RFFL, PEG3, OR2A13P, CBX1, TNFRSF19, ZNF663P,
KAAG1, NOL4L, RPL23, LIN7A, GOLGA6L10, OARD1, UGT2B27P, RPS15A, ERP29, ZNRF3, ACVR2B, TENM4, TDRP, UNC5D, RPL32P29, CHN2, BRWD3, CREB3L2, AC013429.5, PLAGL2, TAS2R6P, TFF2, ARHGAP8, SEC11A, PIK3C2A,
ORC6, ATF7IP2, BCL2L14, VANGL2, ZNF558, BAHCC1, GATA6, BRD4, IGHVII-28-2, ZNF618, KIAA1217, SMARCC1, AC093642.5, CSTF3, ABI2, IREB2, RPS15AP34, POLR1D, MXD4, ACP6, CYP4F8, HID1, MTCO1P12, EDAR, PAQR8,
FKTN, INPP5F, SLIT1, VCAN, CSNK1G1, RP11-57A24.2, E2F5, MRPL51P2, HIC2, RP3-406A7.5, RP11-346C16.2, RPS13, ZNF587, RPL41, PRTG, SOS1, SOX14, SMOC2, ZKSCAN1, MTCO1P40, MS4A10, MIA-RAB4B, OR9A3P, BPTF, INSL4,
F5, RASL10B, DALRD3, RP11-1016B18.1, RP11-38C17.1, PRPF4, ZNF608, IKZF4, RPLP2, MTND4LP22, TMPRSS5, CA9, POM121L14P, C1GALT1, ZNF555, UBN2, CAPN6, DOCK7, PRDM16, ZFHX2, SLC6A19, ZNF703, ZNF532, PATL1, RFX4,
AC093084.1, OLA1, FAM117B, MAML3, UNC5CL, GTF2IP1, PNMA2, SDR42E1, MTCO1P55, ANGPT2, PRR36, H2AZP5, RNF183, MTND4P28, SLC28A3, ZNF850, PLCZ1, KIAA1549, PPY, NNAT, KLF3, SUFU, SPECC1, RP1-283E3.4, RP5-859M6.1,
SERPINA4, RP11-797H7.1, BNIP3P42, PHACTR4, ACBD6, KLHL3, RP11-697N18.2, PRSS37, RP11-613M5.1, EVX1, SPRED3, GJC1, FARP1, KDM5B, NHLRC2, RP11-350D23.4, SLC5A2, RP11-169K16.8, RP5-930J4.5, SLC60A2, PRSS3P5, GDPD1, RP11-530A18.1, MTAP, EPB41L2
